GO term: lyase activity
Species: Bos taurus
Database: Gene Ontology annotations
Description: Catalysis of the cleavage of C-C, C-O, C-N and other bonds by other means than by hydrolysis or oxidation, or conversely adding a group to a double bond. They differ from other enzymes in that two substrates are involved in one reaction direction, but only one in the other direction. When acting on the single substrate, a molecule is eliminated and this generates either a new double bond or a new ring.
Identifier: GO:0016829
Parent terms: is a catalytic activity
Child terms with annotated genes: protoporphyrin ferrochelatase activity (1); carbon-carbon lyase activity (50); carbon-oxygen lyase activity (73); carbon-nitrogen lyase activity (12); carbon-sulfur lyase activity (15); phosphorus-oxygen lyase activity (26); protein-DNA covalent cross-linking activity (1)
Aspect: molecular function
Evidence codes: IEA electronic annotation; ISS sequence or structural similarity

Genes annotated directly (2):
- PTGES2 (prostaglandin E synthase 2): enables, ISS
- POLB (DNA polymerase beta): enables, ISS

Genes annotated directly: enables, IEA (10):
- FH (fumarate hydratase)
- NPL (N-acetylneuraminate pyruvate lyase)
- NEIL1 (nei like DNA glycosylase 1)
- HACL1 (2-hydroxyacyl-CoA lyase 1)
- GLDC (glycine decarboxylase)
- ACOD1 (aconitate decarboxylase 1)
- MOCOS (molybdenum cofactor sulfurase)
- DERA (deoxyribose-phosphate aldolase)
- THA1 (threonine aldolase 1)
- HOGA1 (4-hydroxy-2-oxoglutarate aldolase 1)

Further genes annotated to more specific terms (168):
HAL, RPS3, TXNDC15, GGACT, ADCY3, ALOX15, MVD, APIP, DDT, COQ4, HADHA, PDXDC1, AMD1, CA7, CA14, HACD1, ADCY2, PPARG, GGCT, HMGA2, CA8, GOT1, PARK7, CENPV, ALKBH1,
HCCS, UXS1, SHMT1, MOCS1, GUCY2C, KYAT3, TBXAS1, MGST2, CA4, DCPH1, CBS, ALDOB, CTH, CLYBL, SDSL, POLG, NEIL2, FECH, ASL, NTHL1, GUCY1A1, FTCD, PTGIS, HDC, PAM,
ADSL, ETNPPL, ACO2, ADCY9, CA11, ENO4, PISD, CA10, UMPS, GGCX, RNASET2, CYP1A1, CA5B, A0A3Q1MA59, HTD2, ENO3, A0A3Q1M2L1, GAD1, PTS, CSAD, ALAD, LOC280930, GMDS, ME1, SRR,
MLYCD, ACO1, NEIL3, NAXD, ENOSF1, AZIN2, PPCDC, XRCC6, LOC101905254, DDC, CA2, CA9, LOC104968656, ENO2, A0A3Q1LM71, HMCES, PAICS, UROD, GUCY1A2, ALDOA, BKGD, GADL1, PCBD1, HACD3, LOC282340,
IREB2, SHMT2, OGG1, ADCY10, A0AAA9TPG3, XRCC5, HMGCLL1, PCK2, ODC1, TSEN34, KYAT1, FAHD1, URAD, ADCY6, ADCY1, HACD2, L3HYPDH, TPI1, CA13, LTC4S, ACMSD, ECHS1, CA1, ADCY5, MGST3,
CA6, NPR1, TKFC, EHHADH, LOC617301, ADCY8, CA3, HMGCL, GLO1, NPR2, CA12, ECHDC1, GATD1, TYW1, HACD4, CA5A, HSD17B4, ADCY7, LOC529488, SDS, LOC784254, SCLY, LOC100847874, ENO1, TGDS,
CHAC1, GUCY1B1, FASN, PCK1, ALOX5AP, A0AAF6YGX9, CHAC2, POLQ, SGPL1, GUCY2F, GAD2, UROC1, UROS, CYP1A2, ECHDC2, ALDOC, ADCY4, GUCY2D
